GOBP_AUTOPHAGOSOME_MATURATION
Mus musculus, MSigDB 2026.2.Mm, GO biological process

autophagosome maturation

Exact source: GO:0097352

Members (64):
Chmp2b, Mfsd8, Cln3, Vps4b, Tbc1d25, Map1lc3b, Ubqln4, Mcoln1, Chmp5, Stx17, Adrb2, Atg14, Chmp4c, Epg5, Gabarap, Calm1, Chmp1a, Chmp7, Uvrag, Atp2a2, Vmp1, Fyco1, Irgm1, Gabarapl2, Atp6v0a2,
Snap29, Elp6, Chmp6, Chmp2a, Snapin, Afg2b, Irgm2, Igtp, Rubcnl, Vps33a, Lamp2, Atg12, Calm2, Map1lc3a, Becn1, Vamp8, Tmem39a, Phf23, Vcp, Vps39, Calm3, Pik3r4, Vps4a, Ubqln1, Pik3c3,
Chmp3, Calcoco2, Smcr8, Tom1, Gabarapl1, Vps16, Chmp1b, Rubcn, Tecpr1, Atg5, Snx14, Atp6v0a1, Atp6v0a4, Clec16a
